RP11-264C15.2
Homo sapiens, miEAA, NPInter mature

microRNAs (3):
- hsa-miR-9-5p
- hsa-miR-133b
- hsa-miR-520f-3p
